# MP:0006011 abnormal endolymphatic duct morphology

Organism: Mus musculus
Source: Enrichr library MGI Mammalian Phenotype 2017
Set type: genes associated with a phenotype

Genes (12):
Eya1, Gata3, Hmx2, Hmx3, Tbx1, Lmo4, Mafb, Nr4a3, Pax2, Pax3, Six1, Slc26a4
